Organism: Homo sapiens
Source: Enrichr library lncHUB lncRNA Co-Expression
Set type: genes whose expression correlates most with the named gene across public RNA-seq samples
Resource: https://amp.pharm.mssm.edu/lnchub/

Genes (100):
- LRRC30 (leucine rich repeat containing 30)
- STAC3 (SH3 and cysteine rich domain 3)
- MYBPH (myosin binding protein H)
- RAPSN (receptor associated protein of the synapse)
- RYR1 (ryanodine receptor 1)
- MYLK2 (myosin light chain kinase 2)
- TNNT3 (troponin T3, fast skeletal type)
- CHRNB1 (cholinergic receptor nicotinic beta 1 subunit)
- P3R3URF (PIK3R3 upstream open reading frame)
- MUSK (muscle associated receptor tyrosine kinase)
- PGK2 (phosphoglycerate kinase 2)
- GJD4 (gap junction protein delta 4)
- CDH15 (cadherin 15)
- MYPN (myopalladin)
- SLN (sarcolipin)
- CHRND (cholinergic receptor nicotinic delta subunit)
- MYL11 (myosin light chain 11)
- SEMA6C (semaphorin 6C)
- ACTL7B (actin like 7B)
- ACTC1 (actin alpha cardiac muscle 1)
- PRM1 (protamine 1)
- TNNC1 (troponin C1, slow skeletal and cardiac type)
- CHRNG (cholinergic receptor nicotinic gamma subunit)
- TNNC2 (troponin C2, fast skeletal type)
- MYL4 (myosin light chain 4)
- C1orf105 (chromosome 1 open reading frame 105)
- KLHL40 (kelch like family member 40)
- BPIFA3 (BPI fold containing family A member 3)
- CIMIP4 (ciliary microtubule inner protein 4)
- CCDC70 (coiled-coil domain containing 70)
- TNNT2 (troponin T2, cardiac type)
- FNDC5 (fibronectin type III domain containing 5)
- GK2 (glycerol kinase 2)
- MSC (musculin)
- PRR30 (proline rich 30)
- PRM2 (protamine 2)
- MYL1 (myosin light chain 1)
- ACTRT2 (actin related protein T2)
- MYMK (myomaker, myoblast fusion factor)
- MYF5 (myogenic factor 5)
- TNNT1 (troponin T1, slow skeletal type)
- BOD1L2 (biorientation of chromosomes in cell division 1 like 2)
- TEX44 (testis expressed 44)
- APOBEC2 (apolipoprotein B mRNA editing enzyme catalytic subunit 2)
- KLHL41 (kelch like family member 41)
- MYOZ2 (myozenin 2)
- CAV3 (caveolin 3)
- IL17B (interleukin 17B)
- ACTL7A (actin like 7A)
- H1-7 (H1.7 linker histone)
- PRM3 (protamine 3)
- ATP1B4 (ATPase Na+/K+ transporting family member beta 4)
- LRTM1 (leucine rich repeat transmembrane protein 1)
- PRR32 (proline rich 32)
- DUSP13B (dual specificity phosphatase 13B)
- C10orf62 (chromosome 10 open reading frame 62)
- HMGB4 (high mobility group box 4)
- CHRNA1 (cholinergic receptor nicotinic alpha 1 subunit)
- TRIM72 (tripartite motif containing 72)
- MYOG (myogenin)
- MYF6 (myogenic factor 6)
- CAVIN4 (caveolae associated protein 4)
- IQCF2 (IQ motif containing F2)
- MYOD1 (myogenic differentiation 1)
- CCDC195 (coiled-coil domain containing 195)
- SRL (sarcalumenin)
- IRGC (immunity related GTPase cinema)
- MYH8 (myosin heavy chain 8)
- PDHA2 (pyruvate dehydrogenase E1 subunit alpha 2)
- UBQLN3 (ubiquilin 3)
- LRRC17 (leucine rich repeat containing 17)
- SCP2D1 (SCP2 sterol binding domain containing 1)
- MRLN (myoregulin)
- ACTL9 (actin like 9)
- CCIN (calicin)
- MYH3 (myosin heavy chain 3)
- SGCA (sarcoglycan alpha)
- SMYD1 (SET and MYND domain containing 1)
- C16orf78 (chromosome 16 open reading frame 78)
- SMPX (small muscle protein X-linked)
- PITX3 (paired like homeodomain 3)
- HRC (histidine rich calcium binding protein)
- CCDC54 (coiled-coil domain containing 54)
- RBM24 (RNA binding motif protein 24)
- POM121L12 (POM121 transmembrane nucleoporin like 12)
- UNC45B (unc-45 myosin chaperone B)
- TNNI1 (troponin I1, slow skeletal type)
- OLFML2A (olfactomedin like 2A)
- ADAD1 (adenosine deaminase domain containing 1)
- PPP3R2 (protein phosphatase 3 regulatory subunit B, beta)
- FITM1 (fat storage inducing transmembrane protein 1)
- CASQ2 (calsequestrin 2)
- C4orf54 (chromosome 4 open reading frame 54)
- ZNRF4 (zinc and ring finger 4)
- VASH2 (vasohibin 2)
- CACNG1 (calcium voltage-gated channel auxiliary subunit gamma 1)
- NLRP14 (NLR family pyrin domain containing 14)
- KIF2B (kinesin family member 2B)
- CETN1 (centrin 1)
- ACVR2A (activin A receptor type 2A)

Gene set: LINC02729
